ADAMTS8 (Homo sapiens): relations recorded in MSigDB transcription factor motif sets

ADAMTS8 has its expression controlled by ESR1; MYOD1; MYOG; REPIN1; RUNX1; RUNX2; TCF12; TCF3.